Organism: Mus musculus
Source: miEAA, GO Annotations indirect mature

microRNAs (40):
- mmu-miR-302a-3p
- mmu-miR-302b-3p
- mmu-miR-150-5p
- mmu-miR-30d-5p
- mmu-miR-290a-5p
- mmu-miR-5127
- mmu-miR-155-5p
- mmu-miR-30e-5p
- mmu-miR-384-5p
- mmu-miR-295-3p
- mmu-miR-3087-3p
- mmu-miR-294-3p
- mmu-miR-190a-5p
- mmu-miR-9-5p
- mmu-miR-133a-5p
- mmu-miR-292a-5p
- mmu-miR-3085-3p
- mmu-miR-1981-5p
- mmu-miR-5125
- mmu-miR-3470b
- mmu-miR-3064-5p
- mmu-miR-1964-5p
- mmu-miR-1971
- mmu-miR-146a-3p
- mmu-miR-126a-3p
- mmu-miR-30c-5p
- mmu-miR-125a-5p
- mmu-miR-3964
- mmu-miR-124-3p
- mmu-miR-3110-5p
- mmu-miR-291a-3p
- mmu-miR-144-3p
- mmu-miR-146a-5p
- mmu-miR-30a-5p
- mmu-miR-30b-5p
- mmu-miR-302d-3p
- mmu-miR-105
- mmu-miR-1191a
- mmu-miR-126a-5p
- mmu-miR-27a-3p

microRNA set: myeloid dendritic cell differentiation (GO:0043011)
